Organism: Gallus gallus
Source: Gene Ontology annotations
Aspect: molecular function
Evidence codes: IBA biological aspect of ancestor; IEA electronic annotation

Genes annotated directly (2):
- GATB (glutamyl-tRNA amidotransferase subunit B): contributes to, IBA; IEA | enables, IEA
- QRSL1 (glutaminyl-tRNA amidotransferase subunit QRSL1): contributes to, IBA; IEA | enables, IEA

GO term: glutaminyl-tRNA synthase (glutamine-hydrolyzing) activity
Catalysis of the reaction: L-glutamine + glutamyl-tRNA(Gln) + ATP = L-glutamate + glutaminyl-tRNA(Gln) + phosphate + ADP.
Identifier: GO:0050567
Parent terms: is a carbon-nitrogen ligase activity, with glutamine as amido-N-donor; is a catalytic activity, acting on a tRNA
